microRNA set: RGPD1
Species: Homo sapiens
Database: miEAA, NPInter mature

microRNAs (4):
- hsa-miR-9-3p
- hsa-miR-629-3p
- hsa-miR-3126-3p
- hsa-miR-3133
